Gene list: GOBP_VACUOLAR_ACIDIFICATION
Species: Mus musculus
Database: MSigDB 2026.2.Mm, GO biological process
Description: vacuolar acidification
Exact source: GO:0007035

Members (27):
Tmem9, Tmem106b, Ppt1, Cln5, Tmem199, Ccdc115, Atp6v1h, Snapin, Atp6v0a2, Atp6v0a1, Lamp2, Grn, Lamp1, Vma21, Atp6v0c, Clic4, Slc11a1, Atp6v0d2, Atp6v1b2, Atp6v1b1, Atp6v1d, Cln3, Cln6, Atp6v0a4, Creg1,
Atp6ap2, Atp6v0d1
